dendritic cell
Mus musculus, TISSUES (Jensen lab), knowledge channel; confidence from 1 to 5

A special type of cell that is a key regulator of the immune system, acting as a professional antigen-presenting cell, APC, capable of activating naive T cells and stimulating the growth and differentiation of B cells. Dendritic cells are found, for example, in the lymph nodes and spleen. As an APC, a dendritic cell can retain antigen for long periods on its surface, present the antigen to a T or B cell and so influence their behavior.

Identifier: BTO:0002042
Parent terms: part of peripheral blood; part of lymph node; part of spleen
Child terms with annotated genes: plasmacytoid dendritic cell (1); myeloid dendritic cell (2)
Aspect: BrendaTissueOBO

Genes annotated directly: confidence 4, UniProtKB-RC (53):
Abca5, Acot9, Adam15, Aebp2, Agpat5, Aldh16a1, Atosb, Atr, Bscl2, Ccdc134, Ccndbp1, Cd300c2, Cxcl14, Fnbp1, Glmp, Got2, Gtpbp1, Insig2, Irf2bpl, Itgax, Kdm5c, Keap1, Klf4, Lmbr1l, Lmf1,
Miga2, Mknk2, Mmp12, Myadm, N4bp3, Nenf, Nufip2, Pmaip1, Poglut2, Prpf39, Ptpn23, Rnf216, Scarb1, Snx30, Spata2l, Spg21, Spidr, Sppl2b, Taf1b, Tmem18, Tomm40, Ubash3b, Uvrag, Vasp, Vmac,
Wipi1, Zbtb46, Zfp90

Further genes annotated to more specific terms (2):
- Arhgef2 (Rho/Rac guanine nucleotide exchange factor 2)
- Lrrc25 (leucine rich repeat containing 25)
